Organism: Schizosaccharomyces pombe
Source: PomBase single-locus phenotype annotations

Genes whose perturbation gives this phenotype (1):
- cwh43 (glycosylceramide biosynthesis protein): cwh43-G753R (amino_acid_mutation, Not assayed or wild type, Other) PMID:30072439

Phenotype: increased cellular 2-oxoglutarate level
A cell phenotype observed in the vegetative growth phase of the life cycle in which the amount of 2-oxoglutarate measured in a cell is higher than normal.
Identifier: FYPO:0006958
Synonyms: increased cellular 2-oxoglutarate level during vegetative growth
Parent terms: is a increased level of substance in cell during vegetative growth
